# ZNF816 (zinc finger protein 816)

Organism: Homo sapiens
Source: ChEA3 tissue library, retina
Content: genes co-expressed with the factor in samples of this tissue

Co-expressed genes (300):
ZNF702P, ZNF329, ARMCX5, ZNF461, ZNF614, ZNF468, MTMR8, ZNF222, GOSR1, RBBP9, ZNF227, C21orf91, ZNF845, ZNF615, CTD-2331H12.5, ZNF45, ZNF473, RPRD1B, ZNF836, ZNF416, ZNF415, ZNF404, ZNF610, AC000041.8, ST13,
HPS4, MIS12, ZNF433, ZNF134, ZNF211, ZNF137P, ADNP, ZNF616, ZNF28, SLC25A17, ZNF18, ZNF235, FAM217B, ZNF841, ZNF260, ZNF256, ZNF607, ZNF304, ZFP30, ZNF274, TMLHE, ZNF160, ZNF317, RNASEH1P1, ZNF182,
NKRF, SYNRG, RP11-166B2.1, AC006449.1, AC006449.2, STEEP1, AC084219.2, ZNF320, RP11-540B6.3, RP11-20I20.1, MT-ND2, RP11-724O16.1, ZNF230, ZNF112, ZNF613, ZNF175, ZNF420, ZBTB33, ZNF586, ZNF570, CDK5RAP1, SRRD, AC115617.2, ZNF350, GZF1,
ODAD4, STAG2, ZNF547, ZNF181, ZNF569, RIOK3, ZNF30, ARL2-SNX15, CTD-2245F17.3, RALGAPB, ZNF763, KDM6A, CCKBR, ZNF878, TBX10, ZNF699, CLCN5, ELP2, ZNF57, CTC-523E23.9, RP11-848P1.7, CTC-523E23.10, EIF1, VN1R108P, RAD1P2,
NRIP1, ZNF790, MTMR3, ZNF565, TXLNG, ZNF253, TTI1, CFAP53, FBXO7, RP11-697E2.6, ZNF550, RPGR, ISOC1, ZNF491, RFPL3S, ELMO2, RP11-255H23.2, N4BP1, ZSWIM3, RP11-350D17.3, ZNF551, CASC3, USP51, METTL16, SEC23B,
CTD-2331H12.8, EPN2, RP11-379K17.5, RNFT1, RP11-344E13.1, SMARCA1, NKPD1, ITCH, RPL30P4, PIGU, SS18L1, BCL2L10, MAS1LP1, ARMCX3, PANK2, GDPD1, TRAPPC13P1, ZNRF3, ZNF302, ARHGAP42, LL22NC03-80A10.6, SPAG9, ZNF324, SLX4IP, PSEN1,
AC072052.7, CCDC117, ZNF343, ZNF146, ZNF417, BRD2, KAT14, ATP7A, ARL5C, HSDL1, ZNF81, ZNF567, GCLC, AC004159.1, TCP10L3, PSIP1, TAB3, ZNF83, TAF4, SDHC, RAB39B, AC090774.2, EBAG9, ZNF627, ZNF555,
AP1G1, RBM39, CRLS1, ZNF649, GPR107, ZNF20, RSPH14, LSM14A, ZNF625-ZNF20, NEDD4L, SPMIP4, KRABD4, ZNF737, AMZ2P1, ZNF226, VEZF1, AF196972.4, TIGD7, PPP1R21, ZNF136, RP11-219I21.1, YES1P1, MTMR1, C20orf96, ZNF223,
ZC3H12B, ZNF326, COX8C, DERL1, CFAP144, AC074141.3, DERL2, TRIP4, ZNF749, HMGN1, GNGT2, HEATR6, RP4-801G22.2, EFHC2, SMG8, PDC, BRWD3, TTC3, CLCN3, CTD-2503O16.1, SKP1P3, MORC3, DRAM2, ZNF204P, GK,
ZCCHC3, ZNF566, ZNF776, RBM12, ZNF507, ZNF816-ZNF321P, RP11-445P17.5, PRR14L, SF3A1, IST1, ZNF180, COG1, APOOL, ZNF77, HSPA13, TMEM170A, TAF1, IFT52, GTF2H2B, ZNF24, TMSB4XP6, ZFP1, AC019129.1, DDX3X, PCMTD2,
ZNF8, SGK2, PGBD3, LRRC37B, CH507-9B2.9, HDAC8, STX8, RICTOR, RP11-108N13.1, EPX, APPBP2, AL109927.1, ASB7, ZNF587, NANP, RP11-572P18.1, LYRM1, ARFGEF2, ZNF177, FASTKD5, AP000275.65, RP11-420H19.3, ZNF701, CH17-258A22.4, WWC1,
AC024937.4, KRTAP4-11, CRNKL1, CBFA2T2, SYS1, ZFP90, YIPF6, PAFAH2, GABPA, AXIN2, SON, NFKBIZ, CTC-559E9.6, POLR3F, ATXN1L, PROK1, RP3-417G15.1, TAF9B, NLK, ZNF587B, RGPD1, ESCO1, ABCB7, ZNF682, BEX4
